APEX1 (human)
Homo sapiens, Enrichr library TRANSFAC and JASPAR PWMs

Set type: genes with a predicted binding motif of a transcription factor near the promoter
Resource: http://jaspar.genereg.net/html/DOWNLOAD/

Genes (1372):
SEPTIN12, MARCHF2, AANAT, AARSD1, AASS, ABCA2, ABCA5, ABCC10, ABCC12, ABCD4, ABCG2, ABCG8, ABHD11, ABI1, ABLIM1, ABR, ACAT1, ACKR2, ACOT1, ACOT2, ACOT4, ACOT7, ACOT8, ACOX1, ACRBP,
ACSBG1, ACTL9, ACTR1B, ACTR8, ACY3, ADAM33, ADAP2, ADCK1, ADD2, ADGRF2P, ADGRF3, ADISSP, ADK, ADSL, AFF4, AFG1L, AFG3L2, AGFG2, AGK, AGRP, AHSG, AIMP1, AK7, AKAP3, AKAP5,
AKIRIN1, AKR1B10, AKR7A3, ALDH1A2, ALDH9A1, ALDOA, ALG13, ALG14, ALG8, ALKBH2, ALKBH7, ALPI, ALPL, ALPP, AMZ1, ANAPC5, ANKDD1A, ANKFY1, ANKLE2, ANKRD11, ANKRD26, ANKRD35, ANKUB1, ANLN, ANO8,
ANP32E, ANXA4, ANXA7, AP1B1, AP1G1, AP1M1, AP1M2, AP1S1, AP3B1, APOBEC3H, APOBR, APOL1, APOL4, APOM, APPBP2, AQP8, ARAP2, ARFGEF2, ARFRP1, ARG2, ARHGAP19, ARHGAP33, ARHGEF1, ARHGEF3, ARIH2,
ARL17A, ARL17B, ARMH4, ARPP19, ARRB2, ARSF, AS3MT, ASAP3, ASB16, ASB17, ASB3, ASB4, ASB6, ASB9, ASCC2, ASIP, ATAD3B, ATAD3C, ATF3, ATF6, ATG5, ATIC, ATP1A4, ATP5F1A, ATP5F1B,
ATP5MGL, ATP6V0D2, ATP6V1E1, ATP6V1E2, AVP, AVPI1, B3GALT4, B3GALT6, B4GALNT4, B4GALT3, B4GALT7, BAG6, BAX, BAZ1A, BCKDHA, BCL10, BCL7A, BCO1, BCO2, BFAR, BNIP3, BNIP5, BOD1, BOP1, BORCS7,
BSPH1, BSPRY, BTN2A2, C11orf65, C16orf82, C16orf86, C16orf89, C17orf67, C1orf115, C1orf53, C1QTNF3, C20orf144, C2CD2, C3orf38, C5orf24, C5orf46, C8orf76, C9, C9orf40, C9orf50, CA6, CABP1, CABP5, CACFD1, CACNA1S,
CACNB2, CALCOCO2, CALR3, CAMKK2, CAMSAP3, CAPN3, CARD14, CARM1, CARS1, CASKIN1, CASP4, CAST, CAVIN1, CBFA2T2, CBLL2, CC2D1B, CCDC117, CCDC124, CCDC142, CCDC198, CCDC51, CCDC87, CCDC97, CCK, CCL15,
CCL19, CCL21, CCL4L1, CCL4L2, CCNB1IP1, CCR9, CCT8, CD1A, CD2, CD22, CD320, CD37, CD3D, CD3G, CD59, CD86, CDC26, CDHR4, CDK5RAP2, CDKL5, CDKN2D, CDRT15L2, CDS2, CEACAM7, CEL,
CELSR3, CENPA, CENPBD1P, CENPH, CENPV, CEP76, CERS3, CES4A, CFAP43, CFAP69, CFLAR, CHADL, CHAMP1, CHDH, CHI3L2, CHMP1A, CHRNA6, CHST5, CIAO3, CIAPIN1, CIB1, CIDEC, CIMAP1D, CIMIP2A, CLASP1,
CLCN4, CLCN7, CLDN9, CLEC10A, CLEC17A, CLEC4E, CLEC4G, CLK3, CLN3, CLP1, CLPS, CLPSL2, CMBL, CMKLR1, CNBD2, CNBP, CNIH4, CNPY2, CNPY3, COL9A1, COL9A3, COLGALT1, COLGALT2, COMMD6, COP1,
COPG2, COPS6, COPZ2, CORO7, CORO7-PAM16, COX10, COX20, COX6B1, COX7A2L, CPB2, CPEB3, CPLANE1, CPOX, CPPED1, CRB3, CREB3L3, CRTC1, CRX, CSF3R, CSNK1A1, CSTF1, CTNNA1, CTNS, CTSD, CTSS,
CTU1, CUL7, CYBC1, CYBRD1, CYFIP2, CYP11B2, CYP1B1, CYP20A1, CYP2D6, CYP4F22, CYP4F3, CYRIA, CYTH1, CYTH3, DAG1, DAND5, DAO, DAPK3, DAZAP1, DBNDD1, DCAF4, DCTN5, DDRGK1, DDX19A, DDX27,
DDX4, DDX43, DEFB118, DEK, DENND10, DENND1C, DENND2B, DENND2C, DENND5B, DIPK1B, DIRAS3, DLST, DMKN, DNAH10, DNAJC11, DNAJC18, DNAJC2, DNASE1L3, DND1, DNHD1, DNMT3B, DNTTIP1, DOCK6, DOCK8, DOK1,
DOP1B, DPEP3, DPF1, DPP8, DPPA5, DRC4, DRC5, DRG2, DUSP13B, DYNC2I2, E2F4, E2F6, E4F1, EBP, EDARADD, EFCAB9, EIF1, EIF2B3, EIF4EBP3, EIF4G1, EIF4H, ELAC1, ELAC2, ELAPOR1, ELAVL1,
ELL3, ELOVL2, ELP3, EMC1, EMC4, ENPP3, EOGT, EPO, EPS15L1, ERAP2, ERBB2, ERI2, ERICH6, ERN2, ERVV-2, ESCO1, ETV3L, ETV7, EVA1B, EXOSC10, FA2H, FAM124A, FAM169A, FAM171A1, FAM177B,
FAM178B, FAM234A, FAM53C, FAM76A, FANCD2, FANCG, FASTKD2, FBLN2, FBXL2, FBXO17, FBXO32, FBXO34, FBXO42, FBXO43, FBXO7, FBXW9, FGFR1, FIGNL2, FIMP1, FIS1, FKBPL, FKRP, FLJ22184, FLT4, FLYWCH2,
FMO5, FNDC8, FOXH1, FOXK1, FOXR1, FOXRED2, FTCD, FTSJ1, FXN, FXR1, FYB1, FZD9, G6PC1, GAGE1, GAGE12B, GAGE12D, GAGE12J, GAGE2A, GAGE2D, GAGE2E, GAGE7, GAGE8, GAL3ST3, GALNT9, GALR2,
GAMT, GAREM2, GARIN5A, GBA1, GCNT2, GDF5, GEMIN5, GEMIN6, GET1, GFAP, GGCT, GGCX, GGT1, GHRH, GIPR, GJC1, GLB1, GLI4, GLIS3, GLOD5, GLYCTK, GMFG, GMNN, GNB2, GNE,
GNG7, GOLM1, GPANK1, GPATCH2, GPATCH4, GPD1L, GPI, GPM6A, GPR107, GPR137, GPR6, GPR62, GPR68, GPRASP3, GRAMD2B, GRHPR, GRPEL1, GSE1, GSG1, GSG1L, GSK3A, GSR, GSTM2, GSX1, GTPBP3,
GUCA1B, H6PD, HABP2, HACE1, HAUS6, HCAR2, HCAR3, HCFC1R1, HEATR3, HERPUD1, HGSNAT, HIBCH, HIPK4, HK1, HKDC1, HM13, HMBS, HMGN1, HNF1A, HNRNPF, HNRNPL, HOMEZ, HORMAD1, HORMAD2, HS6ST2,
HSD17B13, HSF4, HSPB8, HTR4, HYCC1, IARS2, ICAM3, IDE, IDH3A, IER5, IFI6, IFIT1, IFIT3, IFIT5, IFITM5, IFNL2, IFT22, IFT52, IFT80, IGBP1, IL17RE, IL1B, IL31, IL4, ILRUN,
INHBC, INTS1, INTS4, INTS5, INTS8, IPO5, IQCH, IRAK2, IREB2, ISCA1, ISG15, ISM2, ITGAL, ITGAV, JADE3, JAM2, JCAD, JMY, JSRP1, JUP, KANK1, KANK3, KANSL1, KATNIP, KCNG4,
KCNIP3, KCNJ16, KCNRG, KCTD14, KDELR2, KDM1B, KDM4B, KDR, KEAP1, KHDC3L, KIF15, KIF16B, KIF7, KIZ, KLB, KLC2, KLHDC8A, KLHL10, KLK11, KLK14, KLK3, KNSTRN, KPNA1, KPNA6, KRABD2,
KRT18, KRT34, KRT75, KRT77, KXD1, LARP1B, LARP4, LARP7, LARS2, LCLAT1, LDAF1, LDHA, LDHAL6A, LDHC, LEPROTL1, LGALS2, LGALS4, LHPP, LILRA2, LIMA1, LINC01588, LINC02870, LIX1, LMAN1L, LMAN2,
LMAN2L, LMO2, LOC100130890, LOC100132146, LOC147646, LOC645781, LOC729020, LOC81691, LPAR5, LPIN1, LRIT2, LRIT3, LRP2BP, LRP5, LRRC20, LRRC27, LRRC36, LRRC41, LRRC57, LRWD1, LSAMP, LTB, LUZP1, LYPD3, LYVE1,
LYZ, LZTS1, MAEL, MAFF, MAGED1, MAJIN, MAP1LC3B2, MAP3K20, MAP4, MAP6D1, MARK4, MATK, MAU2, MB, MBD3L1, MCCC2, MCEMP1, MCFD2, MCM5, MCOLN2, MCTS1, MED11, MED16, MEFV, METTL27,
METTL5, MFSD12, MFSD2A, MGARP, MGAT3, MGST2, MIA, MICU1, MIGA1, MINK1, MKNK1, MKNK2, MLXIPL, MMP19, MOB2, MON1A, MORN2, MORN3, MORN4, MPHOSPH10, MPHOSPH9, MPP2, MPP7, MPV17L, MR1,
MRAP, MRAS, MRPL22, MRPL46, MRPL47, MRPS17, MRPS21, MRPS31, MRRF, MRTFB, MRTO4, MS4A10, MSH2, MTFMT, MTHFD1L, MTO1, MUC13, MUC20, MUC22, MXRA7, MYBPC2, MYBPC3, MYCL, MYL7, MYO1F,
MYOM1, MYOZ1, MYPOP, NAA60, NAAA, NAE1, NAGA, NANOS1, NAPA, NAT1, NBEAL1, NBEAL2, NBPF1, NBPF11, NBPF15, NBPF9, NCBP1, NCMAP, NCOA4, NDC1, NDUFAF6, NDUFB7, NDUFS5, NEBL, NECAB2,
NEDD4L, NEIL1, NEK1, NEK4, NEURL1B, NFATC2IP, NFRKB, NHSL1, NICN1, NIPAL1, NIT2, NLE1, NLRP2, NLRP7, NLRX1, NMNAT2, NMRK2, NMS, NODAL, NOL6, NONO, NOP9, NOS1, NOTCH3, NOX1,
NRDC, NRSN2, NSD2, NSL1, NSUN4, NT5C3B, NUCB2, NUFIP1, NUP214, NUPR1, NXNL1, NXPE3, OAS1, OAS2, OLFM4, OPN1MW, OPN1MW2, OR10H2, OR7D4, ORM1, ORMDL1, OSBPL8, OST4, P2RY12, PAAF1,
PABPN1, PAF1, PAFAH1B3, PALB2, PALLD, PAM16, PAN2, PAPOLG, PAQR5, PAQR8, PARL, PARN, PARP1, PARVB, PARVG, PATE4, PCNA, PCOLCE, PCSK1N, PDAP1, PDE4C, PDIA5, PDXP, PEAK3, PEBP4,
PEMT, PET117, PFKFB3, PGPEP1, PGPEP1L, PHEX, PHF20, PHKG1, PHLDB2, PHOSPHO1, PI4K2B, PIGB, PIGU, PIK3C2B, PIK3CD, PINK1, PINX1, PIWIL3, PJA1, PKD2, PKM, PKMYT1, PLAGL2, PLAUR, PLBD2,
PLCE1, PLEC, PLEK2, PLEKHG7, PLEKHM1, PLIN2, PMM1, PNCK, PNKP, PNMA8A, PNP, POC5, PODNL1, POGZ, POLD3, POLE2, POLI, POLL, POLR1E, POLR2I, POLR3B, POP4, POP7, POU5F1, PPARGC1B,
PPEF1, PPIA, PPIH, PPIL4, PPP1R12B, PPP2R5B, PPP4C, PPP4R3A, PPT1, PRAMEF18, PRAMEF19, PRAMEF20, PRAMEF3, PRDM15, PRDX3, PRKAG3, PRKAR1B, PRKRIP1, PRM1, PRMT7, PRODH, PROS1, PRPF8, PRPH2, PRR14,
PRR19, PRR23B, PRR30, PRR5, PRR7, PRSS27, PRSS36, PRSS56, PRX, PRY, PRY2, PSMB11, PSMB2, PSMC2, PSMD12, PSMD4, PSMD8, PSMD9, PTAFR, PTCD2, PTGES3, PTH2, PTPN11, PTPN12, PTPRA,
PTPRH, PVR, PXK, PYDC1, PYGL, QPRT, QRSL1, QTMAN, R3HDM2, RAB19, RAB34, RAB3D, RAB5IF, RABGGTA, RAD17, RAD51, RAD51C, RAD51D, RALGDS, RAMAC, RAPGEF1, RAPSN, RARS1, RASSF1, RASSF2,
RASSF8, RBBP5, RBL1, RBP7, RCC1L, RECQL5, RELT, REN, REP15, REPIN1, RFPL1, RFXANK, RGL3, RGS12, RGS9, RGSL1, RHBDF2, RHOU, RHPN1, RIGI, RILPL2, RIOX2, RLF, RMDN2, RMI2,
RNASE7, RND2, RNF113B, RNF125, RNF168, RNF6, RNH1, ROPN1B, RPA2, RPAP2, RPF2, RPL13A, RPL17, RPL18A, RPL23A, RPL27, RPL30, RPL37, RPL37A, RPL41, RPP40, RPS10, RPS14, RPS23, RPS3,
RPS4X, RPS6KA6, RPS6KB2, RPS9, RRAS2, RRN3, RRP1, RRP12, RRP1B, RSPH9, RSRP1, RTKN, RTL8A, RTN2, RUBCN, RUFY2, RUNDC3A, SAA4, SACK1D, SACS, SAMD7, SAMD8, SCAF11, SCARF1, SCEL,
SCHIP1, SCNN1B, SCO2, SCP2, SDAD1, SDHB, SDR39U1, SEC11A, SEC14L1, SEC14L3, SEC22C, SEC24D, SEC31B, SEC61A1, SELENBP1, SEM1, SEMA4C, SEMA6B, SERINC2, SERPIND1, SERTAD1, SESN2, SFTPC, SFXN1, SGF29,
SGK3, SGPP1, SGSM3, SH3D19, SHD, SHMT1, SIAH1, SIGLEC10, SIT1, SKP1, SLC10A3, SLC12A6, SLC15A4, SLC16A14, SLC16A4, SLC1A6, SLC22A23, SLC22A6, SLC25A15, SLC25A18, SLC26A11, SLC27A4, SLC28A3, SLC35G3, SLC38A10,
SLC38A7, SLC39A13, SLC39A3, SLC43A1, SLC43A2, SLC44A2, SLC4A1AP, SLC4A9, SLC52A1, SLC5A11, SLC6A16, SLC7A13, SLC7A2, SLC7A6OS, SLC7A7, SLC8A2, SLC9B1, SLCO2B1, SMARCAL1, SMC5, SMPD3, SMURF1, SNAPIN, SNRPA1, SNRPB,
SNRPF, SNU13, SPATA25, SPATA45, SPATC1L, SPCS2, SPEF2, SPG11, SPHK2, SPINK4, SPINK5, SPMIP10, SPRYD4, SPSB3, SPTBN2, SPTSSB, SQOR, SRGAP1, SRR, SRRM3, SRRT, SSH1, STAG1, STARD10, STAU1,
STK36, STK38, STMN1, STRN3, STX19, STX1B, SULT1A3, SULT1A4, SULT1C2, SV2A, SWAP70, SYNE2, SYNGR4, SYNJ2, SYNPO2L, SYS1, SYTL5, TAB1, TACC1, TAF12, TAF1C, TARS2, TAS1R1, TBC1D13, TBCE,
TBK1, TCEA3, TCEAL9, TCF20, TCF24, TCHP, TCN2, TCTN1, TCTN2, TDRD12, TDRD9, TENT5B, TEX13B, TEX19, TEX9, TFE3, TFPT, TGM6, TGOLN2, THAP8, THTPA, THUMPD3, TIGD4, TIMCC, TIMM44,
TIMM8A, TINAGL1, TINF2, TIPE2, TIPIN, TIPRL, TJAP1, TJP2, TLK1, TM4SF19, TM6SF1, TMCC1, TMCO2, TMEM101, TMEM121, TMEM138, TMEM169, TMEM177, TMEM216, TMEM219, TMEM223, TMEM235, TMEM259, TMEM267, TMEM39A,
TMEM44, TMEM53, TMEM59, TMEM70, TMEM87A, TMEM91, TMEM98, TMOD1, TMPPE, TMSB10, TMT1B, TMTC1, TMX2, TNFAIP1, TNFRSF1A, TNFRSF1B, TOMM20, TOMM20L, TP53AIP1, TP53TG5, TPM3, TPST2, TRA2B, TRABD2A, TRADD,
TRAF2, TRAF3IP2, TRAF6, TRAPPC5, TREH, TRHR, TRIM5, TRNAU1AP, TROAP, TRPC7, TRPV4, TSC22D4, TSFM, TSGA10, TSGA10IP, TSPAN16, TSR2, TTBK1, TTC1, TTL, TTLL3, TTPA, TULP1, TUSC3, TWSG1,
UBA52, UBA7, UBAP1, UBB, UBE2B, UBE2D3, UBE2R2, UBE3C, UBL4B, UBN1, UBR2, UBXN6, UBXN8, UCK1, UCP2, UFC1, UIMC1, UNC119B, UNC13B, UPF1, UPK3B, UQCC3, UQCR10, UQCRC1, UQCRHL,
USP14, USP28, USP4, USP7, VAMP5, VAT1, VCL, VDAC2, VHL, VIM, VKORC1, VMP1, VPS13C, VPS29, VPS72, VSIG10, VWA2, WARS2, WASHC1, WBP1L, WDR13, WDR18, WDR33, WDR43, WDR49,
WRAP53, XCR1, XG, XPO4, XRN2, XXYLT1, YARS1, YBX2, YIF1B, YWHAB, YWHAE, YWHAZ, YY1AP1, ZAN, ZBED8, ZBTB6, ZC2HC1C, ZC3H12D, ZC3H14, ZC3H7B, ZCCHC8, ZFAND2B, ZFP14, ZFR2, ZGLP1,
ZMAT5, ZNF12, ZNF138, ZNF146, ZNF16, ZNF208, ZNF211, ZNF219, ZNF222, ZNF227, ZNF257, ZNF26, ZNF266, ZNF267, ZNF276, ZNF280A, ZNF30, ZNF324B, ZNF33A, ZNF341, ZNF414, ZNF433, ZNF440, ZNF500, ZNF501,
ZNF557, ZNF576, ZNF580, ZNF585B, ZNF587, ZNF596, ZNF605, ZNF652, ZNF688, ZNF689, ZNF74, ZNF781, ZNF805, ZNF843, ZNF853, ZP1, ZP3, ZSCAN1, ZSCAN10, ZSCAN18, ZSCAN31, ZSCAN4
